Structure: V4L.pppp
Species: Caenorhabditis elegans
Database: WormBase anatomy annotations
Description: post-embryonic cell of pedigree V4L.pppp
Identifier: WBbt:0007438
Parent terms: is a post-embryonic cell

Genes expressed here (1):
- lin-42 (PAS domain-containing protein;Period protein homolog lin-42): WBPaper00003729
